Varecia variegata: curated Gene Ontology annotations
Source: UniProt-GOA
Evidence codes: ISS sequence or structural similarity

cytochrome-c oxidase activity (molecular function, GO:0004129)
- MT-CO2 (Cytochrome c oxidase subunit 2): enables, ISS; contributes to, ISS

mitochondrial inner membrane (cellular component, GO:0005743)
- MT-CO2: located in, ISS

respiratory chain complex IV (cellular component, GO:0045277)
- MT-CO2: part of, ISS
